# ZNF823 (zinc finger protein 823)

Organism: Homo sapiens
Source: ChEA3 tissue library, hematopoietic
Content: genes co-expressed with the factor in samples of this tissue

Co-expressed genes (300):
ARID3C, CIMAP2, ERC2, WBP1LP1, RPL31P47, RP13-122B23.9, RP11-210K20.6, ENPP7P10, RIPK4, RP11-453E17.4, RPL7P14, AC008984.6, RP11-331H13.1, MPZL2, DEFB109D, CHRM4, HMGB3P20, CH17-385C13.2, AXL, CCNJP2, ASAP1, AP002884.2, LRRC18, RPL31P60, GARIN5B,
VASH1, DEFB109A, BIRC7, USP2, KLF9, ITM2BP1, OSR1, RP11-91I11.1, RP11-526D8.7, RP11-312B18.1, CCDC68, AC010240.2, LNPK, CALCB, TEX12, RP11-449H3.3, MTMR10, CUL9, GOLT1B, ADAM9, PRB2, PRDX3P1, FN3KRP, RP11-345I18.6, ZEB2P1,
NECAB3, AC006499.6, RPL23AP58, KLHL8, CCNHP1, TRIM60P18, TMEM67, CADPS2, PRB3, RP11-688H10.1, KLF4, LHFPL6, TRPC6, CD164, PPM1J, MED7, RP11-618K16.4, NIN, PPP1R16B, CLK3P2, CBLL1, VPS35L, RBBP4P2, SETBP1, SUSD6,
FHIP2B, ADAM33, EIF2AK4, OR13Z3P, ZNF804B, GDAP2, UCN, PXDC1, GDPD2, ENKD1, CTD-3141N22.1, SLC3A1, ZSCAN10, CD300C, ABRAXAS2, RPL23AP33, AF196972.3, RP11-373F14.1, RP11-12P19.2, KCTD9P2, ATP8B1, PRYP5, STARD4, ALOX12, ZC3H6,
TADA2A, FAM124B, RP11-819M15.1, TPTE2, TGFB1I1, SLC25A28, SSPN, CTA-963H5.5, SLC25A21, RP11-3L10.3, RP11-304F15.5, CTC-543D15.1, FRYL, MIDEAS, RPSAP42, AP1M2, CIBAR1P2, AQP11, DZIP3, RP11-506B6.5, NUCLEOLINP1, NOG, MED28P2, NCAPGP1, NDUFA5P12,
RHOT1, B3GLCT, CASKP1, NXPE3, EXOC3L4, GPAT3, RP11-15E18.5, NUP153, CERT1, RP11-544O24.2, CHKB-CPT1B, ABCC6P1, IBA57, NCBP2, ZNF511, IL6R, PEX12P1, RPL30P5, ATP5MC1P4, RPSAP18, LRRC37A14P, RP11-435F17.3, RP11-420J11.1, SERPINF1, CAND1,
ADSS1, NFX1, PPP1R11, SCARA5, GFOD1, VWC2, B4GALT3, RP11-52I18.1, MTFR1L, BNIP3P22, ZNF254, OLFML1, PCBD1, PFKFB2, ATAT1, PLEKHO1, COQ10A, ANKRD7, ZNF672, RPS6P16, DNAJC7, MAPK3, EPHA1, RP11-2G17.1, GOLGA8UP,
RP11-307P22.1, GTF2E2, CTD-2213F21.1, XRCC6P1, CD72, OLAH, RP11-325K19.2, CDKN1C, PLIN5, THADA, MYH11, NFYC, AC087350.1, CLP1, MBD1, KCMF1, ACER1, RP11-305O4.2, OSTCP2, RPL23AP38, ATP5MFP1, ATP2B4, RAB11FIP1, ACTR6, LEPROTL1,
RAMP1, RP11-325O24.1, AC008074.1, TXLNA, RPS11P5, NME2P1, KCTD14, ANXA13, VDAC1P1, TMEM131, MLLT3, GDPD3, TM4SF1, WNT4, RAC1P4, NT5CP1, PHF12, NT5C2, ALDOAP1, NUDCD2, SEC14L1, RP11-170L3.4, ALOX12B, UBR7, CFAP299,
CAVIN4, CRB3, DMRTC1B, PKP2, ZNF221, ZNG1E, DMRTC1, IGSF1, TMEM14A, NMUR1, AC007618.3, RPS23P3, RP11-384C12.1, AKIRIN2P1, IRGQ, FAM216B, TMEM86A, PHACTR4, ZDHHC8BP, GOLGA8T, DPYSL2, RBM43, HSPD1P18, RP11-356O24.1, TULP2,
FTLP6, ZNF706, RPL35AP31, ESF1, MYH7B, GSTT1, RP11-62J1.3, NT5CP2, GBP3, RFC3, DPM1, RAB1A, DDX27, RP4-535B20.2, KHDRBS2, THEM4, SPG11, NDN, ZYG11AP1, LY96, OTUD3, AP1G2, GDE1, TEX101, HOXB6,
CDIP1, KDM5D, HDAC9, POPDC1, TMEM147, CPNE8, CD44, COPS5, GPR83, RP11-115C21.4, CARMIL1, ASZ1, TPTEP1, SEC22A, STN1, RPL23AP34, ADAMTS7P4, C3orf62, ANKRD18B, PAAF1, AKAP11, H3P12, RPL12P47, PRDX4P1, RP1-6P5.2
